# PD134122

Organism: Homo sapiens
Source: Probes & Drugs

Targets (6):
- HDAC6 (histone deacetylase 6): cellular pActivity 6.24
- HDAC2 (histone deacetylase 2): cellular pActivity 6.24
- HDAC1 (histone deacetylase 1): cellular pActivity 6.24
- HDAC8 (histone deacetylase 8): biochemical pActivity 5.17
- HDAC3 (histone deacetylase 3): cellular pActivity 6.24
- NCOR2 (nuclear receptor corepressor 2): cellular pActivity 7.8
